Organism: Homo sapiens
Source: Orphanet rare diseases and associated genes

Associated genes (3):
- ABL1 (ABL proto-oncogene 1, non-receptor tyrosine kinase): part of a fusion gene
- BCR (BCR activator of RhoGEF and GTPase): part of a fusion gene
- RUNX1 (RUNX family transcription factor 1): biomarker tested, PMID:22318203

Disease: Chronic myeloid leukemia
Chronic myeloid leukaemia (CML) is the most common myeloproliferative disorder accounting for 15-20% of all leukaemia cases.
Identifier: ORPHA:521
Parent terms: is a Myeloproliferative neoplasm; is a Pediatric myeloid cancer
